# Elevated expression in Capillaries (cell type (protein))

Organism: Homo sapiens
Source: Human Protein Atlas

Genes (429):
- GNG11: (cell type enhanced, 4189484.0 Intensity)
- MAGI1: (cell type enhanced, 1566092.9 Intensity)
- GJA1: (cell type enhanced, 10487269.6 Intensity)
- PALMD (palmdelphin): (cell type enhanced, 30302035.4 Intensity)
- SEMA6D: (group enriched, 333791.6 Intensity)
- CAVIN2: (group enriched, 342155926.8 Intensity)
- RALGAPA1: (cell type enhanced, 10209431.8 Intensity)
- TBX5: (cell type enriched, 44878.5 Intensity)
- POLR1F: (cell type enhanced, 892183.9 Intensity)
- FILIP1: (group enriched, 3218375.6 Intensity)
- SIPA1L2: (cell type enhanced, 22064377.2 Intensity)
- MILR1: (cell type enriched, 43801.9 Intensity)
- NHSL2: (group enriched, 514191.7 Intensity)
- EMILIN2: (cell type enhanced, 9610542.2 Intensity)
- SLC2A4: (group enriched, 13365568.3 Intensity)
- GYS1: (group enriched, 75600844.6 Intensity)
- FHIP1A (FHF complex subunit HOOK interacting protein 1A): (cell type enhanced, 2544356.1 Intensity)
- ELF2: (group enriched, 302881.2 Intensity)
- SLC7A6OS: (cell type enhanced, 4175983.8 Intensity)
- KPNA3: (cell type enhanced, 26739455.6 Intensity)
- SGCA: (group enriched, 12969173.5 Intensity)
- ADRB1: (group enriched, 62539.0 Intensity)
- RMND5A: (cell type enhanced, 637942.9 Intensity)
- CTNNA3: (group enriched, 42719609.8 Intensity)
- ITGA7: (group enriched, 27479996.7 Intensity)
- RFLNB: (group enriched, 232267.8 Intensity)
- MYBPC3: (group enriched, 4098475961.6 Intensity)
- PLEKHH3: (group enriched, 1632175.5 Intensity)
- CLEC14A (C-type lectin domain containing 14A): (group enriched, 746903.9 Intensity)
- JPH2: (group enriched, 12868411.0 Intensity)
- FGD5: (cell type enhanced, 884454.6 Intensity)
- RGCC: (group enriched, 663914.1 Intensity)
- KRIT1: (cell type enriched, 2647070.8 Intensity)
- GSPT2: (cell type enhanced, 2116573.9 Intensity)
- MTERF2: (cell type enriched, 528395.3 Intensity)
- SLC25A4: (cell type enhanced, 791043212.4 Intensity)
- ZEB1: (group enriched, 278122.2 Intensity)
- P3H1: (cell type enhanced, 27842682.6 Intensity)
- ABLIM1: (group enriched, 144515718.4 Intensity)
- MRPS14: (cell type enhanced, 1386603.9 Intensity)
- PLCZ1: (cell type enriched, 204335.0 Intensity)
- KPNA4: (cell type enhanced, 11388288.7 Intensity)
- MIEF2: (cell type enhanced, 386188.1 Intensity)
- MLIP: (group enriched, 33139651.6 Intensity)
- POPDC1: (group enriched, 1438251.9 Intensity)
- CKMT2: (cell type enhanced, 1384367723.7 Intensity)
- MYO18B: (group enriched, 5792926.1 Intensity)
- NDUFAF1: (cell type enhanced, 3249713.6 Intensity)
- COA1: (group enriched, 392004.0 Intensity)
- SLC4A3 (solute carrier family 4 member 3): (group enriched, 4379314.7 Intensity)
- LMOD2 (leiomodin 2): (group enriched, 9349803.7 Intensity)
- GPD1L: (group enriched, 72758809.3 Intensity)
- DDX43: (group enriched, 1342254.8 Intensity)
- IGLV4-60: (cell type enriched, 40831.2 Intensity)
- NFYC: (cell type enhanced, 1046243.4 Intensity)
- CAVIN1: (group enriched, 681461430.9 Intensity)
- DTWD2: (cell type enhanced, 445528.9 Intensity)
- HJURP: (group enriched, 898163.3 Intensity)
- ELK3: (cell type enriched, 12274.4 Intensity)
- ADA: (cell type enhanced, 8983059.6 Intensity)
- TRIM55: (group enriched, 978587.1 Intensity)
- ZNF366: (cell type enriched, 42828.1 Intensity)
- TAF6L: (group enriched, 551696.2 Intensity)
- SNX25: (cell type enhanced, 761004.1 Intensity)
- CA4: (cell type enhanced, 56786357.2 Intensity)
- COL28A1: (group enriched, 18327920.0 Intensity)
- HCN4: (group enriched, 19170.5 Intensity)
- MARCHF7: (cell type enriched, 505470.0 Intensity)
- MITF (melanocyte inducing transcription factor): (cell type enhanced, 1986838.0 Intensity)
- STRIP2: (group enriched, 1490483.6 Intensity)
- SCN7A: (group enriched, 2903547.6 Intensity)
- E2F2: (group enriched, 2504944.5 Intensity)
- FANK1 (fibronectin type III and ankyrin repeat domains 1): (group enriched, 7513021.6 Intensity)
- MYH13: (group enriched, 19943174.9 Intensity)
- ADIPOQ: (group enriched, 13567222.4 Intensity)
- THBS4: (group enriched, 6945347.8 Intensity)
- CSRP3: (group enriched, 73126689.2 Intensity)
- LNX2: (group enriched, 184430.3 Intensity)
- TNNI3K (TNNI3 interacting kinase): (cell type enriched, 616173.1 Intensity)
- PPP1R12B (protein phosphatase 1 regulatory subunit 12B): (group enriched, 85502119.3 Intensity)
- MGA: (cell type enhanced, 469344.9 Intensity)
- PDK1: (group enriched, 37314231.0 Intensity)
- TMEM65: (cell type enhanced, 35598062.5 Intensity)
- SKI: (group enriched, 683824.2 Intensity)
- ZCCHC24: (cell type enriched, 33888.4 Intensity)
- SCN5A: (group enriched, 274782.5 Intensity)
- RBM20: (group enriched, 24560982.8 Intensity)
- KDM5C: (cell type enhanced, 3994239.2 Intensity)
- DMPK: (group enriched, 1408610.3 Intensity)
- LPL: (group enriched, 3171798.6 Intensity)
- HHATL: (group enriched, 62331956.9 Intensity)
- LINGO3: (cell type enhanced, 393464.3 Intensity)
- MPZ: (group enriched, 2730900.4 Intensity)
- ADSS1: (cell type enhanced, 123489525.2 Intensity)
- CCDC127: (cell type enhanced, 7984788.5 Intensity)
- FRMD4B: (cell type enhanced, 224959.2 Intensity)
- PROB1 (proline rich basic protein 1): (group enriched, 18730549.3 Intensity)
- SLC6A2: (group enriched, 314491.7 Intensity)
- ESAM: (cell type enhanced, 5692912.3 Intensity)
- THBD: (group enriched, 478946.1 Intensity)
- GIMAP6: (cell type enriched, 20910968.6 Intensity)
- PKP2: (group enriched, 196906307.7 Intensity)
- CASQ2: (group enriched, 271113525.3 Intensity)
- NSRP1: (cell type enhanced, 3454193.9 Intensity)
- CDH2 (cadherin 2): (group enriched, 30817256.9 Intensity)
- OTUD6A: (group enriched, 429989.7 Intensity)
- FRMD3 (FERM domain containing 3): (cell type enhanced, 1636267.4 Intensity)
- CASZ1: (cell type enhanced, 6446503.7 Intensity)
- DNAJB5: (cell type enhanced, 773837.8 Intensity)
- DES: (group enriched, 4663657191.7 Intensity)
- DHRS7C: (group enriched, 3528327.7 Intensity)
- RAPGEF2: (group enriched, 5171129.0 Intensity)
- UQCC2: (cell type enhanced, 326963.6 Intensity)
- VWF: (cell type enhanced, 159347232.6 Intensity)
- CFAP53 (cilia and flagella associated protein 53): (group enriched, 10742410.5 Intensity)
- ANGPTL2: (cell type enhanced, 585415.6 Intensity)
- KIR2DL4: (cell type enriched, 78607.8 Intensity)
- NDUFB4: (cell type enhanced, 214129867.4 Intensity)
- FGF12: (group enriched, 7286366.4 Intensity)
- MYL7: (group enriched, 19905182.5 Intensity)
- HSPB8: (group enriched, 19809382.5 Intensity)
- SH2B3: (cell type enriched, 362339.9 Intensity)
- SGCB: (cell type enhanced, 18501529.0 Intensity)
- NXPE1: (cell type enriched, 99656.7 Intensity)
- NGDN: (cell type enhanced, 2256673.9 Intensity)
- UQCC5 (ubiquinol-cytochrome c reductase complex assembly factor 5): (cell type enhanced, 940930.8 Intensity)
- PWWP2A: (cell type enhanced, 996605.4 Intensity)
- POTEI: (cell type enriched, 159683.7 Intensity)
- HBP1: (group enriched, 127512.8 Intensity)
- CAV2: (group enriched, 5993789.6 Intensity)
- NFIB: (cell type enhanced, 14240099.8 Intensity)
- PKN3: (cell type enriched, 76225.6 Intensity)
- KPNA5: (group enriched, 5469433.7 Intensity)
- MYPN: (group enriched, 29866656.3 Intensity)
- PDE3A: (group enriched, 10118622.2 Intensity)
- PHKG1: (group enriched, 10450813.6 Intensity)
- TH: (group enriched, 609201.2 Intensity)
- ITM2A: (cell type enriched, 34599.3 Intensity)
- ANKRD24: (cell type enhanced, 6193174.5 Intensity)
- MYOC: (cell type enhanced, 951959.1 Intensity)
- BST2: (cell type enhanced, 61073329.3 Intensity)
- ORC4: (cell type enhanced, 7353233.0 Intensity)
- EHD2 (EH domain containing 2): (group enriched, 347039601.4 Intensity)
- HYCC1: (group enriched, 1498605.6 Intensity)
- RIC1: (group enriched, 2462800.7 Intensity)
- ONECUT3: (cell type enriched, 1805292.7 Intensity)
- ZCCHC4: (cell type enhanced, 97079.0 Intensity)
- SSPN: (group enriched, 7385703.6 Intensity)
- PARVB: (cell type enhanced, 26461812.1 Intensity)
- NR2C1: (group enriched, 477037.1 Intensity)
- NAA11: (cell type enriched, 730644.1 Intensity)
- PLN: (group enriched, 70100086.3 Intensity)
- ARL6IP6: (cell type enhanced, 1373360.8 Intensity)
- MYL3: (group enriched, 10636919631.5 Intensity)
- MORF4L1: (cell type enhanced, 5254397.3 Intensity)
- TMEM182: (cell type enhanced, 364109.7 Intensity)
- HSPA12B: (group enriched, 57620193.0 Intensity)
- SPEG: (group enriched, 22890130.7 Intensity)
- RPL3L: (group enriched, 27491117.7 Intensity)
- RHOQ: (group enriched, 185368.7 Intensity)
- SLC27A6: (group enriched, 15290733.3 Intensity)
- MYH3 (myosin heavy chain 3): (group enriched, 219850528.1 Intensity)
- NID2: (cell type enhanced, 399915094.7 Intensity)
- NRP1: (cell type enhanced, 4482766.2 Intensity)
- PRC1: (cell type enriched, 619906.8 Intensity)
- TSSC4: (cell type enhanced, 804193.2 Intensity)
- PLIN4: (group enriched, 216926754.0 Intensity)
- LAMTOR2: (cell type enhanced, 1651876.2 Intensity)
- MTUS2: (group enriched, 12853618.0 Intensity)
- CPT1B: (group enriched, 138772979.1 Intensity)
- ZNF827: (cell type enhanced, 738029.7 Intensity)
- DNHD1: (cell type enriched, 1877310.6 Intensity)
- CHST2: (group enriched, 4761290.9 Intensity)
- CHRNA2: (cell type enriched, 26664.3 Intensity)
- FHL2: (group enriched, 202850409.6 Intensity)
- MMEL1: (group enriched, 1062219.1 Intensity)
- ZMAT1: (group enriched, 16748.9 Intensity)
- OBSL1: (cell type enhanced, 10556670.6 Intensity)
- DNAH17: (cell type enhanced, 436443.5 Intensity)
- ERCC4: (cell type enhanced, 878315.0 Intensity)
- AKAP6: (cell type enriched, 9880195.1 Intensity)
- DMD: (group enriched, 425845965.3 Intensity)
- NDUFA6: (cell type enhanced, 127146133.4 Intensity)
- FAN1: (group enriched, 2319019.7 Intensity)
- IAPP: (group enriched, 3938038.8 Intensity)
- SLMAP: (group enriched, 111179227.7 Intensity)
- SLC38A1: (cell type enhanced, 1667676.3 Intensity)
- C19orf47: (cell type enhanced, 600202.9 Intensity)
- RBPMS2: (cell type enhanced, 2185510.4 Intensity)
- ADCY5 (adenylate cyclase 5): (cell type enhanced, 7261970.2 Intensity)
- TMEM132B: (cell type enhanced, 1291548.8 Intensity)
- KANK3: (group enriched, 19020198.5 Intensity)
- PERM1: (group enriched, 1954953.6 Intensity)
- FYTTD1: (cell type enhanced, 9874967.4 Intensity)
- CMYA5: (group enriched, 19130797.4 Intensity)
- CLCN1: (cell type enriched, 11091206.0 Intensity)
- F8: (group enriched, 319562.5 Intensity)
- KIF16B: (cell type enhanced, 1740475.9 Intensity)
- NR2F2: (cell type enhanced, 483458.4 Intensity)
- ADPRHL1: (group enriched, 250918249.6 Intensity)
- MYH4 (myosin heavy chain 4): (group enriched, 33204520.5 Intensity)
- GZF1: (group enriched, 44739.9 Intensity)
- EBF3: (cell type enriched, 972664.3 Intensity)
- COX4I2: (cell type enriched, 198049.3 Intensity)
- FBXO40: (group enriched, 12766549.4 Intensity)
- CD93: (group enriched, 4002342.9 Intensity)
- WHAMM: (group enriched, 69743.8 Intensity)
- ARHGEF15: (group enriched, 824205.3 Intensity)
- GARIN3: (cell type enriched, 184259.0 Intensity)
- GGTLC1: (cell type enriched, 795047.3 Intensity)
- SRL: (group enriched, 278603813.5 Intensity)
- METTL15: (cell type enhanced, 1326588.1 Intensity)
- RPS6KB2 (ribosomal protein S6 kinase B2): (group enriched, 1890541.9 Intensity)
- TRPA1: (cell type enriched, 10541807.0 Intensity)
- TIMM21: (cell type enhanced, 27342654.3 Intensity)
- SEMA3C: (group enriched, 4134503.5 Intensity)
- COX6A2: (group enriched, 10368141.4 Intensity)
- KLHL31: (group enriched, 5983299.6 Intensity)
- DUS3L: (cell type enhanced, 1379858.1 Intensity)
- DENND6A (DENN domain containing 6A): (cell type enriched, 890522.4 Intensity)
- USP28: (group enriched, 6874839.2 Intensity)
- SMCO1 (single-pass membrane protein with coiled-coil domains 1): (group enriched, 6779063.1 Intensity)
- TMEM88: (group enriched, 496068.9 Intensity)
- DAND5: (group enriched, 504666.4 Intensity)
- GRIP2: (group enriched, 404716.2 Intensity)
- SMARCD3: (group enriched, 5731062.0 Intensity)
- CUEDC1: (group enriched, 820370.6 Intensity)
- KAT2B: (cell type enhanced, 305806.9 Intensity)
- RASIP1: (cell type enhanced, 26193378.8 Intensity)
- NDUFA8: (cell type enhanced, 278395451.0 Intensity)
- SUN1: (cell type enhanced, 103285988.8 Intensity)
- CD46: (cell type enriched, 6444345.5 Intensity)
- TRAK1: (group enriched, 787058.7 Intensity)
- BTNL9: (cell type enriched, 5789835.0 Intensity)
- ABCA9: (cell type enriched, 60788.2 Intensity)
- DPH2: (cell type enhanced, 1412390.7 Intensity)
- HRC (histidine rich calcium binding protein): (group enriched, 182261466.3 Intensity)
- RYR2 (ryanodine receptor 2): (group enriched, 172187467.0 Intensity)
- DNAJC30: (cell type enhanced, 410315.2 Intensity)
- PNPLA2: (cell type enhanced, 2798953.5 Intensity)
- NIPSNAP3B: (group enriched, 30780394.6 Intensity)
- EMILIN3: (group enriched, 33291820.4 Intensity)
- NEBL (nebulette): (group enriched, 316392203.6 Intensity)
- MSRB2: (cell type enhanced, 13543516.9 Intensity)
- TBX20: (cell type enriched, 351407.2 Intensity)
- ALPK3: (group enriched, 2027642.0 Intensity)
- NKX2-5: (cell type enriched, 570528.4 Intensity)
- CDH13: (cell type enhanced, 166700012.6 Intensity)
- SYNPO2: (group enriched, 95397661.8 Intensity)
- INCA1: (cell type enriched, 295301.6 Intensity)
- MIGA2 (mitoguardin 2): (cell type enriched, 5372060.8 Intensity)
- AVIL: (cell type enhanced, 815139.6 Intensity)
- COL24A1: (cell type enriched, 2121234.8 Intensity)
- HSPB2: (group enriched, 105702089.0 Intensity)
- PKIG (cAMP-dependent protein kinase inhibitor gamma): (cell type enriched, 532551.8 Intensity)
- SDHAF2: (group enriched, 870575.0 Intensity)
- ICAM2: (cell type enhanced, 285438.7 Intensity)
- DBH: (cell type enhanced, 1039759.8 Intensity)
- CLGN: (group enriched, 14250759.9 Intensity)
- ARHGAP29: (cell type enhanced, 665074.0 Intensity)
- IDH2 (isocitrate dehydrogenase (NADP(+)) 2): (group enriched, 1782417297.0 Intensity)
- TRIM54 (tripartite motif containing 54): (group enriched, 813028.6 Intensity)
- FSD2: (group enriched, 3345598.1 Intensity)
- SASH1: (group enriched, 2160477.9 Intensity)
- RSC1A1: (group enriched, 29348.4 Intensity)
- VLDLR: (cell type enhanced, 3837571.9 Intensity)
- CAVIN4: (group enriched, 15849658.1 Intensity)
- DCUN1D2: (group enriched, 430680.8 Intensity)
- TECRL: (group enriched, 1710027.4 Intensity)
- KCNK2: (group enriched, 68965.6 Intensity)
- SIRAL2: (cell type enhanced, 331581.9 Intensity)
- ALPK2: (cell type enriched, 541328.0 Intensity)
- CRYAB: (group enriched, 1667709101.6 Intensity)
- TMOD1: (group enriched, 127169397.0 Intensity)
- PRPF40B: (cell type enhanced, 2118935.6 Intensity)
- FAM162B: (cell type enhanced, 281001.6 Intensity)
- HSPB3: (group enriched, 2802607.8 Intensity)
- PDE1C: (cell type enhanced, 18643848.0 Intensity)
- SETD2: (cell type enhanced, 2517768.2 Intensity)
- EBF2: (cell type enriched, 254940.1 Intensity)
- SAMD4A (sterile alpha motif domain containing 4A): (cell type enhanced, 740635.4 Intensity)
- CDKN1C: (group enriched, 605132.6 Intensity)
- COX7A1: (group enriched, 75238285.4 Intensity)
- HMCN2: (group enriched, 1036661.8 Intensity)
- COL15A1: (group enriched, 106746557.4 Intensity)
- IL6ST (interleukin 6 cytokine family signal transducer): (cell type enhanced, 1615417.7 Intensity)
- NR4A3: (cell type enhanced, 166363.6 Intensity)
- FXYD1: (cell type enhanced, 23160533.8 Intensity)
- RBP7: (cell type enhanced, 1240681.6 Intensity)
- CAV1: (group enriched, 147530289.6 Intensity)
- NEDD9: (cell type enhanced, 2036465.4 Intensity)
- FBH1 (F-box DNA helicase 1): (cell type enhanced, 479195.3 Intensity)
- ZDHHC11B: (group enriched, 109084.4 Intensity)
- NMNAT1: (cell type enhanced, 21679897.5 Intensity)
- ADGRL4: (group enriched, 45077.7 Intensity)
- ARIH2: (cell type enhanced, 3849511.0 Intensity)
- SYNPO2L: (group enriched, 123480840.0 Intensity)
- RDH13: (group enriched, 8658184.5 Intensity)
- ZBTB47: (group enriched, 236396.9 Intensity)
- MYL4: (group enriched, 37165928.8 Intensity)
- MFAP5: (group enriched, 7248989.3 Intensity)
- PLIN1: (cell type enhanced, 6267394.2 Intensity)
- MEOX2: (group enriched, 573342.7 Intensity)
- FBLN2: (cell type enhanced, 24739395.3 Intensity)
- PFKM: (group enriched, 683351455.6 Intensity)
- TNNI3: (group enriched, 1338779268.2 Intensity)
- LDAF1: (group enriched, 2941713.2 Intensity)
- SLC17A2: (group enriched, 13887101.6 Intensity)
- NFIA: (cell type enhanced, 3066084.7 Intensity)
- LRRC14B: (group enriched, 3496909.7 Intensity)
- CDH5: (group enriched, 11822916.3 Intensity)
- NOSTRIN: (cell type enhanced, 3486090.5 Intensity)
- LAMA4: (group enriched, 169368685.1 Intensity)
- SPHKAP: (group enriched, 9211401.9 Intensity)
- AKAP8L: (cell type enhanced, 2501693.6 Intensity)
- STARD9: (group enriched, 1052609.7 Intensity)
- CDK5RAP2: (cell type enhanced, 554242.5 Intensity)
- ANGPTL5: (cell type enriched, 129296.2 Intensity)
- FEM1A: (cell type enriched, 286204.4 Intensity)
- PPP1R3G: (cell type enhanced, 1790154.1 Intensity)
- MPHOSPH9: (group enriched, 1656672.1 Intensity)
- ZHX2: (cell type enhanced, 5027499.4 Intensity)
- SURF6: (cell type enhanced, 12056363.6 Intensity)
- ZFPM2: (cell type enriched, 827098.2 Intensity)
- GATA6: (cell type enriched, 22438.2 Intensity)
- CDH19: (group enriched, 173948.3 Intensity)
- SGCG: (group enriched, 23723588.8 Intensity)
- CCDC9B: (cell type enhanced, 435910.6 Intensity)
- HIC1 (HIC ZBTB transcriptional repressor 1): (group enriched, 526073.4 Intensity)
- RPS6KA2 (ribosomal protein S6 kinase A2): (cell type enhanced, 6678928.5 Intensity)
- RRAD: (cell type enhanced, 7689634.6 Intensity)
- PACSIN3 (protein kinase C and casein kinase substrate in neurons 3): (group enriched, 40150132.5 Intensity)
- METTL14: (cell type enhanced, 2570994.4 Intensity)
- TIE1: (group enriched, 464160.5 Intensity)
- ZNF804A: (group enriched, 15143.0 Intensity)
- CIC: (cell type enhanced, 2380598.4 Intensity)
- TTC23L: (cell type enriched, 302836.2 Intensity)
- ERGIC3: (cell type enriched, 22902288.5 Intensity)
- SPHK1: (group enriched, 38659.7 Intensity)
- ACTR5: (cell type enhanced, 2011849.2 Intensity)
- EPHB4: (cell type enhanced, 1583237.1 Intensity)
- MLF2: (group enriched, 72695888.9 Intensity)
- SORBS2: (group enriched, 288769321.0 Intensity)
- UQCC6: (group enriched, 64343.9 Intensity)
- TMEM143: (group enriched, 23519026.1 Intensity)
- ZC3H6: (cell type enhanced, 1072440.9 Intensity)
- S100A1: (group enriched, 23920754.9 Intensity)
- GPR82: (cell type enriched, 96156.3 Intensity)
- ZNF22: (group enriched, 928952.8 Intensity)
- PROX1: (group enriched, 1033691.0 Intensity)
- DOK7: (group enriched, 87399.1 Intensity)
- TRIM8 (tripartite motif containing 8): (group enriched, 582090.2 Intensity)
- TMEM63B (transmembrane protein 63B): (cell type enriched, 32395674.2 Intensity)
- PLPP7: (cell type enhanced, 692722.0 Intensity)
- CETP: (group enriched, 2638412.8 Intensity)
- FABP4: (cell type enhanced, 141121217.6 Intensity)
- ZNF579 (zinc finger protein 579): (cell type enhanced, 6157462.7 Intensity)
- COQ10A: (group enriched, 17956937.1 Intensity)
- MEF2A: (group enriched, 316896.3 Intensity)
- TMX4: (group enriched, 44445405.7 Intensity)
- LAMB1: (cell type enhanced, 212732533.0 Intensity)
- UBE2R2: (group enriched, 34810842.6 Intensity)
- AS3MT: (cell type enhanced, 1595090.0 Intensity)
- FAM110B: (cell type enhanced, 501786.2 Intensity)
- PGR: (group enriched, 7777547.3 Intensity)
- PCDH12 (protocadherin 12): (cell type enhanced, 75545.3 Intensity)
- TPM1: (cell type enhanced, 4039927880.1 Intensity)
- KLF13: (cell type enhanced, 1453518.0 Intensity)
- PPP2R3C: (cell type enhanced, 2191456.0 Intensity)
- COQ2: (group enriched, 120277.7 Intensity)
- WHRN: (group enriched, 46667.4 Intensity)
- PAQR9: (group enriched, 218806.6 Intensity)
- ABCA8: (cell type enhanced, 27040559.5 Intensity)
- MYCT1 (MYC target 1): (cell type enriched, 24153747.2 Intensity)
- EGFLAM: (group enriched, 2426819.3 Intensity)
- PSME3IP1: (cell type enhanced, 1950679.7 Intensity)
- HIPK3: (cell type enhanced, 378637.0 Intensity)
- CDYL: (cell type enhanced, 394679.8 Intensity)
- MYZAP: (cell type enhanced, 24294801.7 Intensity)
- SGCD: (group enriched, 27285642.3 Intensity)
- CBLL1 (Cbl proto-oncogene like 1): (cell type enhanced, 944381.7 Intensity)
- DLC1: (cell type enriched, 1892512.2 Intensity)
- FABP3: (group enriched, 1034089253.8 Intensity)
- OR5B12: (cell type enriched, 41430.1 Intensity)
- LIMS2 (LIM zinc finger domain containing 2): (group enriched, 3629092.8 Intensity)
- CORIN: (group enriched, 218716.2 Intensity)
- CACNA1C (calcium voltage-gated channel subunit alpha1 C): (cell type enhanced, 16658493.6 Intensity)
- DCAF6: (group enriched, 11717201.1 Intensity)
- ERG: (group enriched, 4041036.7 Intensity)
- ART3: (group enriched, 2579849.5 Intensity)
- FZD5: (group enriched, 285158.8 Intensity)
- FOXJ2: (group enriched, 16526.2 Intensity)
- KLHL7: (cell type enhanced, 1297308.2 Intensity)
- ACTR6 (actin related protein 6): (cell type enriched, 3572556.4 Intensity)
- TNNT2: (group enriched, 1017300727.7 Intensity)
- ADAM15: (cell type enhanced, 352290.4 Intensity)
- UNC45B: (group enriched, 89004852.7 Intensity)
- MCRIP2: (cell type enhanced, 574175.0 Intensity)
- CCDC141: (group enriched, 47091003.9 Intensity)
- ANKRD1: (group enriched, 2872036.0 Intensity)
- DTNB: (cell type enriched, 24860730.1 Intensity)
- ATN1: (group enriched, 1136507.0 Intensity)
- LAMA2: (cell type enhanced, 343215972.8 Intensity)
- TMEM223: (cell type enhanced, 2427789.3 Intensity)
- XIRP2: (group enriched, 3481602.9 Intensity)
- SHE: (group enriched, 24382.1 Intensity)
- ABI3 (ABI family member 3): (group enriched, 2760205.8 Intensity)
- CD36: (group enriched, 63502668.5 Intensity)
- BAG3: (group enriched, 67785519.8 Intensity)
- SH2D3C: (cell type enhanced, 2173662.8 Intensity)
- MLLT6: (cell type enhanced, 148360.0 Intensity)
- ZNF845: (cell type enriched, 24777.3 Intensity)
- PDHA2: (group enriched, 649470.0 Intensity)
- HTATSF1: (cell type enhanced, 11579535.5 Intensity)
- POPDC2: (group enriched, 5509201.8 Intensity)
- GYPC (glycophorin C (Gerbich blood group)): (group enriched, 1629339.3 Intensity)
- LRRC32: (group enriched, 715865.9 Intensity)
- MMRN2: (group enriched, 16553155.3 Intensity)
- XIRP1 (xin actin binding repeat containing 1): (group enriched, 76279269.2 Intensity)
- SYCE1L: (cell type enriched, 7334911.0 Intensity)
- MYOZ2: (group enriched, 328334935.9 Intensity)
- AFAP1L1: (cell type enhanced, 851199.2 Intensity)
- GJA5: (group enriched, 541606.1 Intensity)
- CILP: (group enriched, 12285755.4 Intensity)
- MCF2L: (cell type enhanced, 2623580.5 Intensity)
- PDK4: (cell type enhanced, 352533.0 Intensity)
- CYLC1: (cell type enriched, 116871.8 Intensity)
- LDB3 (LIM domain binding 3): (group enriched, 884121126.2 Intensity)
- STYXL2: (group enriched, 1025490.7 Intensity)
